Organism: Homo sapiens
Source: Enrichr library lncHUB lncRNA Co-Expression
Set type: genes whose expression correlates most with the named gene across public RNA-seq samples
Resource: https://amp.pharm.mssm.edu/lnchub/

Genes (100):
SNX21, BDKRB1, MEDAG, PHETA2, LPAR1, GARS1, FBN1, RAB32, RABAC1, PLAC1, ADGRD1, ARHGAP28, TCF21, PRRG3, PLEKHA8, FKBP7, CFAP300, C19orf38, EBF1, HTRA3, CMKLR2, JDP2, NAV3, PI16, WNT2,
F13A1, DCN, PF4, S1PR2, CD248, RLIG1, GPC6, OR10A7, SYDE1, FSTL1, KDELR3, FGF7, FRS2, FKBP14, FLRT2, UBTD2, KDM2B, RNF34, COL5A1, ADAMTS5, PAMR1, KCNK9, CLEC3B, HSPA12B, OR5BS1,
PTGIS, OR5L2, ITM2A, CCDC59, PROCR, COL6A1, SCARA5, ABCA9, LRRC10, PTX3, TNXB, CHST14, EMILIN2, TWIST2, RADIL, GPX8, GRK5, ELN, MS4A4A, NGF, CCDC63, CD209, CNOT2, DIRC1, FKBP9,
EEF1AKMT3, COL14A1, ACVRL1, PLAC9, CPZ, EXOSC7, PTGIR, RECK, CFD, PALM, RAB3IL1, TBX20, BIRC2, OR1G1, FNDC10, SGCG, OR4C46, GALNT16, ADAMTS7, EBF2, FOLR2, RPL6, CPXM1, ADAMTS2, KRTAP25-1

Gene list: LINC02670
